# Elevated expression in Acinar cells (cell type group)

Organism: Homo sapiens
Source: Human Protein Atlas

Genes (290):
- AADAC: (group enriched, 409.7 nCPM)
- AGFG2: (cell type enhanced, 175.1 nCPM)
- ALDH18A1: (cell type enhanced, 153.5 nCPM)
- ALDH1A3: (cell type enhanced, 469.2 nCPM)
- ALDH1L2: (cell type enhanced, 107.4 nCPM)
- AMTN: (cell type enhanced, 10.8 nCPM)
- AMY1A: (group enriched, 14.4 nCPM)
- AMY1B: (cell type enriched, 5.4 nCPM)
- AMY1C: (cell type enhanced, 2.0 nCPM)
- AMY2A: (cell type enriched, 865.3 nCPM)
- AMY2B: (cell type enriched, 2812.3 nCPM)
- ANGPTL4: (cell type enhanced, 450.9 nCPM)
- ANKRD36C: (cell type enhanced, 1052.2 nCPM)
- ANKRD37 (ankyrin repeat domain 37): (group enriched, 1236.4 nCPM)
- ANKRD62: (cell type enhanced, 38.5 nCPM)
- ANO1: (cell type enhanced, 215.1 nCPM)
- APCDD1L: (cell type enhanced, 100.5 nCPM)
- ARFGEF3: (cell type enhanced, 547.5 nCPM)
- ARHGDIG: (group enriched, 83.0 nCPM)
- ARRDC3: (cell type enhanced, 483.8 nCPM)
- ARSL: (cell type enhanced, 79.6 nCPM)
- AZGP1: (cell type enhanced, 7814.6 nCPM)
- BACE2: (cell type enhanced, 1345.9 nCPM)
- BARX2: (cell type enhanced, 1026.3 nCPM)
- BCAT1: (cell type enhanced, 544.5 nCPM)
- BHLHA15: (cell type enhanced, 150.6 nCPM)
- BLM: (cell type enhanced, 290.9 nCPM)
- BNIP3: (cell type enhanced, 920.1 nCPM)
- BPIFA2 (BPI fold containing family A member 2): (cell type enriched, 3985.0 nCPM)
- BRSK2: (cell type enhanced, 47.1 nCPM)
- BSPRY (B-box and SPRY domain containing): (cell type enhanced, 152.1 nCPM)
- C5orf46: (group enriched, 332.9 nCPM)
- CA6 (carbonic anhydrase 6): (cell type enhanced, 4589.5 nCPM)
- CALCB (calcitonin related polypeptide beta): (cell type enhanced, 59.1 nCPM)
- CALML5: (cell type enhanced, 609.5 nCPM)
- CAMK2N2: (group enriched, 57.9 nCPM)
- CCDC160: (cell type enhanced, 37.1 nCPM)
- CCL28: (cell type enhanced, 1366.0 nCPM)
- CD300LD: (cell type enhanced, 1.3 nCPM)
- CD44: (cell type enhanced, 2586.0 nCPM)
- CD5: (cell type enhanced, 16.3 nCPM)
- CEL: (cell type enriched, 18122.0 nCPM)
- CELA2A: (cell type enriched, 1882.2 nCPM)
- CELA2B: (cell type enriched, 2208.9 nCPM)
- CELA3A: (cell type enriched, 13936.7 nCPM)
- CELA3B: (cell type enriched, 1221.4 nCPM)
- CFAP97D2: (cell type enhanced, 44.2 nCPM)
- CHI3L2: (cell type enriched, 596.9 nCPM)
- CHRM3: (cell type enhanced, 2061.3 nCPM)
- CHST1: (cell type enhanced, 67.0 nCPM)
- CLDN10: (cell type enhanced, 374.1 nCPM)
- CLPS: (cell type enriched, 123992.8 nCPM)
- CLPSL1: (group enriched, 347.3 nCPM)
- CNTN5: (cell type enhanced, 1140.7 nCPM)
- COL28A1: (cell type enhanced, 231.9 nCPM)
- CPA1 (carboxypeptidase A1): (cell type enriched, 51967.9 nCPM)
- CPA2: (cell type enriched, 23034.3 nCPM)
- CPB1: (cell type enriched, 35500.0 nCPM)
- CRACR2A (calcium release activated channel regulator 2A): (cell type enhanced, 277.1 nCPM)
- CRACR2B: (cell type enhanced, 157.6 nCPM)
- CRISP3: (cell type enhanced, 1216.0 nCPM)
- CST1: (cell type enriched, 2358.9 nCPM)
- CST2: (cell type enriched, 1054.6 nCPM)
- CST4: (cell type enriched, 4304.3 nCPM)
- CST5: (cell type enriched, 462.1 nCPM)
- CTRB1 (chymotrypsinogen B1): (cell type enriched, 32624.3 nCPM)
- CTRB2 (chymotrypsinogen B2): (cell type enriched, 56577.7 nCPM)
- CTRC: (cell type enriched, 27400.4 nCPM)
- CTRL: (cell type enhanced, 7.9 nCPM)
- CUZD1: (cell type enriched, 55.1 nCPM)
- CXCL5 (C-X-C motif chemokine ligand 5): (cell type enhanced, 47.8 nCPM)
- DEFB1: (cell type enhanced, 1021.5 nCPM)
- DMBT1: (cell type enhanced, 1081.6 nCPM)
- DNASE2B: (group enriched, 98.4 nCPM)
- DNER: (cell type enhanced, 388.6 nCPM)
- DPP4: (cell type enhanced, 190.5 nCPM)
- DTNB: (cell type enhanced, 663.0 nCPM)
- DUSP4: (cell type enhanced, 280.4 nCPM)
- EHF: (cell type enhanced, 2264.6 nCPM)
- EIF4EBP1: (cell type enhanced, 435.8 nCPM)
- ELAPOR1: (cell type enhanced, 524.0 nCPM)
- ENSG00000258529: (cell type enhanced, 1.8 nCPM)
- EPB41L4B: (cell type enhanced, 448.4 nCPM)
- EPHA7: (cell type enhanced, 226.5 nCPM)
- EPO: (group enriched, 21.6 nCPM)
- ERP27: (cell type enhanced, 317.9 nCPM)
- ESM1 (endothelial cell specific molecule 1): (cell type enhanced, 17.1 nCPM)
- ETV1: (cell type enhanced, 300.2 nCPM)
- F3: (cell type enhanced, 965.0 nCPM)
- FAAH2: (cell type enhanced, 457.9 nCPM)
- FAHD2A: (cell type enhanced, 76.1 nCPM)
- FAM107A: (cell type enhanced, 262.9 nCPM)
- FAM114A1: (cell type enhanced, 345.1 nCPM)
- FAM13A: (cell type enhanced, 2377.8 nCPM)
- FAM3B: (cell type enhanced, 456.9 nCPM)
- FBXO2: (cell type enhanced, 226.7 nCPM)
- FDCSP: (cell type enriched, 12134.7 nCPM)
- FGFR1: (cell type enhanced, 541.7 nCPM)
- FOXA3: (cell type enhanced, 110.2 nCPM)
- FOXC1: (cell type enhanced, 388.6 nCPM)
- FSCN2: (cell type enhanced, 29.9 nCPM)
- FURIN (furin, paired basic amino acid cleaving enzyme): (cell type enhanced, 200.1 nCPM)
- FUT1: (cell type enhanced, 25.9 nCPM)
- FUT8: (cell type enhanced, 915.7 nCPM)
- GALNT2: (cell type enhanced, 622.5 nCPM)
- GATM: (group enriched, 1024.7 nCPM)
- GDF15: (cell type enhanced, 2930.9 nCPM)
- GDF5: (cell type enhanced, 11.3 nCPM)
- GGTA1 (glycoprotein alpha-galactosyltransferase 1 (inactive)): (cell type enhanced, 378.3 nCPM)
- GJC3: (group enriched, 160.3 nCPM)
- GLP1R: (cell type enhanced, 19.0 nCPM)
- GLYATL3: (cell type enhanced, 4.8 nCPM)
- GMDS: (cell type enhanced, 2259.1 nCPM)
- GP2: (cell type enriched, 20522.0 nCPM)
- GPHA2: (cell type enhanced, 40.0 nCPM)
- GRB10: (cell type enhanced, 742.8 nCPM)
- GRPR: (cell type enhanced, 10.8 nCPM)
- GSTA2: (cell type enhanced, 195.5 nCPM)
- H1-2: (cell type enhanced, 1284.5 nCPM)
- H3-7: (cell type enhanced, 1.8 nCPM)
- HOMER2: (cell type enhanced, 800.8 nCPM)
- HTN1: (group enriched, 23935.2 nCPM)
- HTN3: (group enriched, 65692.5 nCPM)
- HTR3A: (cell type enhanced, 5.5 nCPM)
- IGFN1: (cell type enhanced, 86.2 nCPM)
- IL22RA1: (group enriched, 183.3 nCPM)
- IL32: (cell type enhanced, 1531.1 nCPM)
- IMPA2 (inositol monophosphatase 2): (cell type enhanced, 884.7 nCPM)
- INSR: (cell type enhanced, 1376.5 nCPM)
- ITGA2 (integrin subunit alpha 2): (cell type enhanced, 663.6 nCPM)
- KANK4 (KN motif and ankyrin repeat domains 4): (cell type enhanced, 106.9 nCPM)
- KCNK3: (cell type enhanced, 203.6 nCPM)
- KCNMA1: (cell type enhanced, 1516.9 nCPM)
- KCNQ3: (cell type enhanced, 606.5 nCPM)
- KIRREL2: (cell type enhanced, 21.3 nCPM)
- KISS1R: (group enriched, 105.6 nCPM)
- KLK1: (group enriched, 4929.0 nCPM)
- KRT86 (keratin 86): (cell type enhanced, 123.7 nCPM)
- LACRT (lacritin): (group enriched, 168.5 nCPM)
- LCN1: (cell type enriched, 24711.9 nCPM)
- LDLRAD3: (cell type enhanced, 434.0 nCPM)
- LMO4: (cell type enhanced, 1216.5 nCPM)
- LMX1B: (group enriched, 77.9 nCPM)
- LPO: (cell type enhanced, 1162.3 nCPM)
- LRIG3: (cell type enhanced, 202.0 nCPM)
- LRRC26: (cell type enhanced, 317.9 nCPM)
- LTF: (cell type enhanced, 29240.1 nCPM)
- LYZ: (cell type enhanced, 57295.4 nCPM)
- LZTS3: (cell type enhanced, 62.5 nCPM)
- MBNL2: (cell type enhanced, 1251.0 nCPM)
- MCC (MCC regulator of Wnt signaling pathway): (cell type enhanced, 762.7 nCPM)
- MEIS1: (cell type enhanced, 902.2 nCPM)
- MELTF: (cell type enhanced, 125.0 nCPM)
- MGAM2: (cell type enhanced, 15.4 nCPM)
- MGP: (cell type enhanced, 4296.0 nCPM)
- MRLN: (group enriched, 34.4 nCPM)
- MT-ND3: (cell type enhanced, 31598.4 nCPM)
- MUC19: (cell type enriched, 703.6 nCPM)
- MUC7: (group enriched, 4907.9 nCPM)
- MXRA5: (cell type enhanced, 178.2 nCPM)
- MYO5B: (cell type enhanced, 666.2 nCPM)
- NCALD: (cell type enhanced, 1129.3 nCPM)
- NDRG2: (cell type enhanced, 787.0 nCPM)
- NEURL3: (cell type enhanced, 50.7 nCPM)
- NOSTRIN: (cell type enhanced, 137.2 nCPM)
- NR0B2: (cell type enhanced, 58.0 nCPM)
- NR5A2: (cell type enhanced, 1501.6 nCPM)
- NRG4: (cell type enhanced, 221.8 nCPM)
- NXPE2: (cell type enhanced, 51.2 nCPM)
- NXPE4: (group enriched, 67.8 nCPM)
- OAF (out at first homolog): (cell type enhanced, 430.5 nCPM)
- ODAM: (cell type enhanced, 335.7 nCPM)
- OPRPN: (cell type enriched, 32939.5 nCPM)
- OR10G4: (group enriched, 1.3 nCPM)
- OR8D4: (cell type enhanced, 10.5 nCPM)
- OR9H1: (cell type enhanced, 2.7 nCPM)
- OTX1: (cell type enhanced, 68.8 nCPM)
- P4HB: (cell type enhanced, 2020.9 nCPM)
- PAIP2B: (cell type enhanced, 320.0 nCPM)
- PALMD: (cell type enhanced, 471.0 nCPM)
- PAX6: (group enriched, 295.3 nCPM)
- PDGFA: (cell type enhanced, 399.9 nCPM)
- PDGFC: (cell type enhanced, 480.4 nCPM)
- PDIA2: (group enriched, 1557.9 nCPM)
- PGBD5: (cell type enhanced, 121.4 nCPM)
- PGGHG: (cell type enhanced, 90.8 nCPM)
- PGM2L1: (cell type enhanced, 232.9 nCPM)
- PIGR (polymeric immunoglobulin receptor): (cell type enhanced, 5520.1 nCPM)
- PIP: (cell type enriched, 23034.3 nCPM)
- PITPNC1: (cell type enhanced, 1495.5 nCPM)
- PKP2: (cell type enhanced, 489.1 nCPM)
- PLA2G1B: (cell type enriched, 42773.2 nCPM)
- PLCB1: (cell type enhanced, 2855.7 nCPM)
- PLCB4: (cell type enhanced, 1050.7 nCPM)
- PLIN5: (cell type enhanced, 177.5 nCPM)
- PLOD2: (cell type enriched, 1732.9 nCPM)
- PM20D1: (cell type enhanced, 42.8 nCPM)
- PNLIP: (cell type enriched, 41199.8 nCPM)
- PNLIPRP1: (cell type enriched, 7209.2 nCPM)
- PNLIPRP2: (cell type enriched, 2695.3 nCPM)
- PPP1R9A: (cell type enhanced, 817.5 nCPM)
- PRB1: (group enriched, 1821.1 nCPM)
- PRB2 (proline rich protein BstNI subfamily 2): (cell type enriched, 1687.9 nCPM)
- PRB3: (group enriched, 13838.1 nCPM)
- PRB4: (group enriched, 4714.0 nCPM)
- PRDX4 (peroxiredoxin 4): (cell type enhanced, 899.3 nCPM)
- PRH1: (cell type enhanced, 12179.7 nCPM)
- PRH2: (cell type enriched, 7506.4 nCPM)
- PRR27 (proline rich 27): (cell type enriched, 956.6 nCPM)
- PRR4: (cell type enriched, 1970.2 nCPM)
- PRSS1: (cell type enriched, 114814.9 nCPM)
- PRSS2: (cell type enriched, 159286.7 nCPM)
- PRSS3: (group enriched, 9291.5 nCPM)
- PTF1A: (cell type enriched, 130.5 nCPM)
- PTP4A1: (cell type enhanced, 98.8 nCPM)
- RAB11FIP1: (cell type enhanced, 2154.0 nCPM)
- RASEF: (cell type enhanced, 441.3 nCPM)
- RASGRP3: (cell type enhanced, 864.3 nCPM)
- RBPJL: (cell type enriched, 975.0 nCPM)
- RCL1: (cell type enhanced, 265.3 nCPM)
- REG1A: (cell type enriched, 145430.3 nCPM)
- REG1B: (cell type enriched, 32647.3 nCPM)
- REG3A: (group enriched, 30200.1 nCPM)
- REG3G: (cell type enriched, 7000.5 nCPM)
- RGPD2: (cell type enhanced, 38.9 nCPM)
- RNASE8: (cell type enriched, 1.3 nCPM)
- RND1 (Rho family GTPase 1): (cell type enhanced, 87.9 nCPM)
- RRAGD (Ras related GTP binding D): (cell type enhanced, 250.4 nCPM)
- S100A1: (group enriched, 470.7 nCPM)
- SCGB1D1: (cell type enhanced, 41.7 nCPM)
- SEL1L: (cell type enhanced, 496.4 nCPM)
- SERPINI2: (cell type enhanced, 623.1 nCPM)
- SFRP1: (cell type enhanced, 1663.1 nCPM)
- SH3BP4: (cell type enhanced, 375.2 nCPM)
- SH3RF1: (cell type enhanced, 859.0 nCPM)
- SHC2: (cell type enhanced, 118.7 nCPM)
- SIX1 (SIX homeobox 1): (cell type enhanced, 136.8 nCPM)
- SLC13A2: (group enriched, 110.5 nCPM)
- SLC13A5: (cell type enhanced, 242.2 nCPM)
- SLC22A3: (cell type enhanced, 271.4 nCPM)
- SLC2A14: (cell type enhanced, 109.4 nCPM)
- SLC31A2: (cell type enhanced, 262.1 nCPM)
- SLC37A2: (cell type enhanced, 48.4 nCPM)
- SLC38A5: (cell type enhanced, 121.0 nCPM)
- SLC39A14: (cell type enhanced, 748.1 nCPM)
- SLC43A1: (cell type enhanced, 97.4 nCPM)
- SLC4A11: (cell type enhanced, 139.5 nCPM)
- SLC6A14: (cell type enhanced, 320.3 nCPM)
- SLC6A8: (cell type enhanced, 417.8 nCPM)
- SLC7A2 (solute carrier family 7 member 2): (cell type enhanced, 609.1 nCPM)
- SLITRK5: (cell type enhanced, 75.2 nCPM)
- SMPDL3B (sphingomyelin phosphodiesterase acid like 3B): (cell type enhanced, 57.8 nCPM)
- SMR3A: (cell type enriched, 2831.6 nCPM)
- SMR3B (submaxillary gland androgen regulated protein 3B): (cell type enriched, 51728.9 nCPM)
- SOX10: (group enriched, 96.0 nCPM)
- SPINK1: (cell type enriched, 38910.0 nCPM)
- STATH: (group enriched, 59339.7 nCPM)
- STK39: (cell type enhanced, 2352.4 nCPM)
- STOX2: (cell type enhanced, 721.9 nCPM)
- SYCN: (cell type enriched, 15151.8 nCPM)
- TAC1: (cell type enriched, 728.8 nCPM)
- TCN1 (transcobalamin 1): (cell type enhanced, 1406.7 nCPM)
- TENT5A: (cell type enhanced, 630.5 nCPM)
- TESC: (cell type enhanced, 449.4 nCPM)
- TEX11: (group enriched, 47.0 nCPM)
- TFCP2L1: (cell type enhanced, 1463.8 nCPM)
- TIFA: (cell type enhanced, 131.3 nCPM)
- TLX1 (T cell leukemia homeobox 1): (cell type enhanced, 5.1 nCPM)
- TM4SF1: (cell type enhanced, 7870.8 nCPM)
- TMED3: (cell type enhanced, 684.3 nCPM)
- TMEM163 (transmembrane protein 163): (cell type enhanced, 1089.1 nCPM)
- TMEM52: (cell type enhanced, 94.5 nCPM)
- TMPRSS5: (cell type enhanced, 47.7 nCPM)
- TNFAIP8: (cell type enhanced, 1068.8 nCPM)
- TNFRSF11A: (cell type enhanced, 96.9 nCPM)
- TNFRSF19 (TNF receptor superfamily member 19): (cell type enhanced, 584.5 nCPM)
- TNN: (cell type enhanced, 13.3 nCPM)
- TPRN: (cell type enhanced, 89.5 nCPM)
- TRHDE: (cell type enhanced, 471.8 nCPM)
- TRPV6: (cell type enhanced, 14.7 nCPM)
- TSHR: (cell type enhanced, 95.9 nCPM)
- UCN: (cell type enhanced, 13.8 nCPM)
- UGT2B11: (group enriched, 22.0 nCPM)
- UGT2B28 (UDP glucuronosyltransferase family 2 member B28): (group enriched, 27.3 nCPM)
- UTP20: (cell type enhanced, 211.1 nCPM)
- VWDE: (cell type enhanced, 71.6 nCPM)
- WDR25: (cell type enhanced, 208.6 nCPM)
- ZG16B: (cell type enriched, 453.3 nCPM)
- ZNF395: (cell type enhanced, 125.0 nCPM)
- ZNF98: (cell type enhanced, 211.8 nCPM)
